Curated Gene Ontology annotations of one organism
Evidence codes: IDA direct assay; ISS sequence or structural similarity

cobalt ion binding (molecular function, GO:0050897)
- Ccel_0941 (D-psicose 3-epimerase): enables, IDA PMID:21663329

glycine-tRNA ligase activity (molecular function, GO:0004820)
- glyQS (Glycine--tRNA ligase): enables, ISS

manganese ion binding (molecular function, GO:0030145)
- Ccel_0941: enables, IDA PMID:21663329; enables, IDA PMID:22426981

protein dimerization activity (molecular function, GO:0046983)
- glyQS: enables, ISS

racemase and epimerase activity, acting on carbohydrates and derivatives (molecular function, GO:0016857)
- Ccel_0941: enables, IDA PMID:21663329

Organism: Ruminiclostridium cellulolyticum H10
